KLF5-18264089-MESC-mouse
Mus musculus (genes given as human orthologs), Harmonizome dataset ChEA Transcription Factor Binding Site Profiles

Study: PMID:18264089
Set type: transcription factor binding site profile
Association: gene-transcription factor binding site profile associations from low-throughput or high-throughput transcription factor functional studies
Measurement: association by data aggregation

Genes (98):
- KANK1 (KN motif and ankyrin repeat domains 1)
- GJB1 (gap junction protein beta 1)
- SOX18 (SRY-box transcription factor 18)
- GATA2 (GATA binding protein 2)
- MYCL (MYCL proto-oncogene, bHLH transcription factor)
- MSRA (methionine sulfoxide reductase A)
- FOXJ2 (forkhead box J2)
- KLF9 (KLF transcription factor 9)
- PDGFRA (platelet derived growth factor receptor alpha)
- RAD23B (RAD23 nucleotide excision repair protein B)
- HOXC8 (homeobox C8)
- ZMYM3 (zinc finger MYM-type containing 3)
- SERPINA3 (serpin family A member 3)
- UBE2V1 (ubiquitin conjugating enzyme E2 V1)
- GPR101 (G protein-coupled receptor 101)
- HOXB9 (homeobox B9)
- SLC2A3 (solute carrier family 2 member 3)
- TEX14 (testis expressed 14, intercellular bridge forming factor)
- ZIC3 (Zic family zinc finger 3)
- HOXC6 (homeobox C6)
- SNAI1 (snail family transcriptional repressor 1)
- CDKN1A (cyclin dependent kinase inhibitor 1A)
- AP1M1 (adaptor related protein complex 1 subunit mu 1)
- TPT1 (tumor protein, translationally-controlled 1)
- PLA2G1B (phospholipase A2 group IB)
- DENND2A (DENN domain containing 2A)
- JARID2 (jumonji and AT-rich interaction domain containing 2)
- RYBP (RING1 and YY1 binding protein)
- DPPA3 (developmental pluripotency associated 3)
- GSX2 (GS homeobox 2)
- TFAP2C (transcription factor AP-2 gamma)
- DNAJC19 (DnaJ heat shock protein family (Hsp40) member C19)
- BNIP3 (BCL2 interacting protein 3)
- HOXB5 (homeobox B5)
- JUNB (JunB proto-oncogene, AP-1 transcription factor subunit)
- BMP7 (bone morphogenetic protein 7)
- PHC1 (polyhomeotic homolog 1)
- BHLHE40 (basic helix-loop-helix family member e40)
- FOXD3 (forkhead box D3)
- STAB2 (stabilin 2)
- TGIF1 (TGFB induced factor homeobox 1)
- DPYSL4 (dihydropyrimidinase like 4)
- S1PR3 (sphingosine-1-phosphate receptor 3)
- HOXB4 (homeobox B4)
- CSNK2A1 (casein kinase 2 alpha 1)
- PAWR (pro-apoptotic WT1 regulator)
- PPP1R12A (protein phosphatase 1 regulatory subunit 12A)
- DMRT1 (doublesex and mab-3 related transcription factor 1)
- TRPM3 (transient receptor potential cation channel subfamily M member 3)
- SOX2 (SRY-box transcription factor 2)
- NXNL2 (nucleoredoxin like 2)
- ATG5 (autophagy related 5)
- TCEA2 (transcription elongation factor A2)
- ASCL1 (achaete-scute family bHLH transcription factor 1)
- RABIF (RAB interacting factor)
- CNIH1 (cornichon family member 1)
- PGS1 (phosphatidylglycerophosphate synthase 1)
- LEFTY2 (left-right determination factor 2)
- SNCG (synuclein gamma)
- NANOG (Nanog homeobox)
- ARL8B (ARF like GTPase 8B)
- SMARCAD1 (SNF2 related chromatin remodeling ATPase with DExD box 1)
- TCF15 (transcription factor 15)
- OTX2 (orthodenticle homeobox 2)
- CYLD (CYLD lysine 63 deubiquitinase)
- AP5M1 (adaptor related protein complex 5 subunit mu 1)
- RRP1B (ribosomal RNA processing 1B)
- SIX1 (SIX homeobox 1)
- KLF4 (KLF transcription factor 4)
- GSC (goosecoid homeobox)
- HOOK2 (hook microtubule tethering protein 2)
- DLGAP1 (DLG associated protein 1)
- RAD51C (RAD51 paralog C)
- DNMT3A (DNA methyltransferase 3 alpha)
- ATG4C (autophagy related 4C cysteine peptidase)
- ATOH1 (atonal bHLH transcription factor 1)
- LEFTY1 (left-right determination factor 1)
- KDM5B (lysine demethylase 5B)
- SP7 (Sp7 transcription factor)
- HOXB13 (homeobox B13)
- FOS (Fos proto-oncogene, AP-1 transcription factor subunit)
- PRDM1 (PR/SET domain 1)
- PXN (paxillin)
- BMP4 (bone morphogenetic protein 4)
- RPS6KA1 (ribosomal protein S6 kinase A1)
- SOCS3 (suppressor of cytokine signaling 3)
- RPN1 (ribophorin I)
- SIX4 (SIX homeobox 4)
- SALL1 (spalt like transcription factor 1)
- SP1 (Sp1 transcription factor)
- CD83 (CD83 molecule)
- PYCR2 (pyrroline-5-carboxylate reductase 2)
- NOTCH3 (notch receptor 3)
- MKRN1 (makorin ring finger protein 1)
- KLF2 (KLF transcription factor 2)
- NRP2 (neuropilin 2)
- DTNB (dystrobrevin beta)
- MFSD2A (MFSD2 lysolipid transporter A, lysophospholipid)
